extrinsic component of cytoplasmic side of plasma membrane
Xenopus tropicalis, Gene Ontology annotations

The component of a plasma membrane consisting of gene products and protein complexes that are loosely bound to its cytoplasmic surface, but not integrated into the hydrophobic region.

Identifier: GO:0031234
Synonyms: extrinsic to internal leaflet of plasma membrane; extrinsic to internal side of plasma membrane
Parent terms: is a extrinsic component of plasma membrane; part of cytoplasmic side of plasma membrane
Child terms with annotated genes: heterotrimeric G-protein complex (31)
Aspect: cellular component
Evidence codes: IBA biological aspect of ancestor

Genes annotated directly (1):
- plekha4 (pleckstrin homology domain containing, family A (phosphoinositide binding specific) member 4): is active in, IBA

Further genes annotated to more specific terms (31):
dact3, gna11, gna13, gna14, gna15, gnai1, gnai2, gnai3, gnal, gnao1, gnaq, gnas, gnat1, gnat2, gnaz, gnb1, gnb3, gnb4, gnb5, gng10, gng12, gng13, gng2, gng3, gng4,
gng5, gng7, gngt1, gngt2, gngt2l, poc1b
